Organism: Homo sapiens
Source: DGIdb

Targets (26):
- CACNA1A (calcium voltage-gated channel subunit alpha1 A): blocker; ChEMBL
- CACNA1B (calcium voltage-gated channel subunit alpha1 B): blocker; ChEMBL
- CACNA1C (calcium voltage-gated channel subunit alpha1 C): blocker; ChEMBL
- CACNA1D (calcium voltage-gated channel subunit alpha1 D): blocker; ChEMBL
- CACNA1E (calcium voltage-gated channel subunit alpha1 E): blocker; ChEMBL
- CACNA1F (calcium voltage-gated channel subunit alpha1 F): blocker; ChEMBL
- CACNA1G (calcium voltage-gated channel subunit alpha1 G): blocker; ChEMBL
- CACNA1H (calcium voltage-gated channel subunit alpha1 H): blocker; ChEMBL
- CACNA1I (calcium voltage-gated channel subunit alpha1 I): blocker; ChEMBL
- CACNA1S (calcium voltage-gated channel subunit alpha1 S): blocker; ChEMBL
- CACNA2D1 (calcium voltage-gated channel auxiliary subunit alpha2delta 1): blocker; ChEMBL
- CACNA2D2 (calcium voltage-gated channel auxiliary subunit alpha2delta 2): blocker; ChEMBL
- CACNA2D3 (calcium voltage-gated channel auxiliary subunit alpha2delta 3): blocker; ChEMBL
- CACNA2D4 (calcium voltage-gated channel auxiliary subunit alpha2delta 4): blocker; ChEMBL
- CACNB1 (calcium voltage-gated channel auxiliary subunit beta 1): blocker; ChEMBL
- CACNB2 (calcium voltage-gated channel auxiliary subunit beta 2): blocker; ChEMBL
- CACNB3 (calcium voltage-gated channel auxiliary subunit beta 3): blocker; ChEMBL
- CACNB4 (calcium voltage-gated channel auxiliary subunit beta 4): blocker; ChEMBL
- CACNG1 (calcium voltage-gated channel auxiliary subunit gamma 1): blocker; ChEMBL
- CACNG2 (calcium voltage-gated channel auxiliary subunit gamma 2): blocker; ChEMBL
- CACNG3 (calcium voltage-gated channel auxiliary subunit gamma 3): blocker; ChEMBL
- CACNG4 (calcium voltage-gated channel auxiliary subunit gamma 4): blocker; ChEMBL
- CACNG5 (calcium voltage-gated channel auxiliary subunit gamma 5): blocker; ChEMBL
- CACNG6 (calcium voltage-gated channel auxiliary subunit gamma 6): blocker; ChEMBL
- CACNG7 (calcium voltage-gated channel auxiliary subunit gamma 7): blocker; ChEMBL
- CACNG8 (calcium voltage-gated channel auxiliary subunit gamma 8): blocker; ChEMBL

Compound: BEPRIDIL HYDROCHLORIDE
